Organism: Homo sapiens
Source: Gene Ontology annotations
Aspect: biological process
Evidence codes: ISS sequence or structural similarity

Genes annotated directly (1):
- SOD2 (superoxide dismutase 2): involved in, ISS

GO term: acetylcholine-mediated vasodilation involved in regulation of systemic arterial blood pressure
The process in which acetylcholine signaling causes vasodilation, resulting in a change in blood pressure.
Identifier: GO:0003069
Synonyms: vasodilation by acetylcholine involved in regulation of systemic arterial blood pressure
Parent terms: is a negative regulation of systemic arterial blood pressure; is a vasodilation; part of regulation of systemic arterial blood pressure by acetylcholine
